Organism: Homo sapiens
Source: GeneSigDB
Tissue: Leukemia
Study organism: Human
Platform: affy_U133Plus2
Source paper: PMID 18818702, SuppTable21

Genes (1189):
AAAS, AACS, ABCA3, ABCB7, ABCC1, ABCD1, ABHD10, ABHD15, ABHD2, ABHD3, AC004383.4, AC004692.5, AC006978.6, AC009506.1, AC021593.1, AC022087.1, AC073995.2, AC083799.1, AC087886.1, AC091167.2, AC124303.3, ACAP1, ACBD5, ACBD6, ACOX3,
ACSS2, ACTG1, ACVR1, ADA, ADA2, ADAM28, ADAM8, ADAM9, ADAMTS1, ADCY9, ADD3, ADGRA2, ADGRA3, ADGRB3-DT, ADO, ADRM1, ADSS1, AFG2B, AGA, AIP, AK2, AK3, AKR7A2, AKR7A3, AL109749.1,
ALCAM, ALDH4A1, ALOX5, ALPK3, AMOTL1, ANKRD10, ANKRD13D, ANP32A, ANP32B, ANTXR2, ANXA7, AP001468.1, AP1G2, AP4S1, APBA2, APOBEC3C, APOO, APRT, ARAP2, AREG, ARHGAP1, ARHGAP18, ARID1B, ARID2, ARL6IP6,
ARL8B, ARMC8, ARPC2, ARPIN-AP3S2, ARPP19, ARRDC3, ARSB, ARTN, ASB13, ASMTL, ATE1, ATF3, ATG16L1, ATP11B, ATP1B1, ATP2A2, ATP5MG, ATP5MJ, ATP6V0E2, ATP6V1H, ATP8A1, ATP8B3, ATPAF2, ATXN7L3B, AUH,
B3GNT2, B4GALT6, BATF, BCAP29, BCOR, BEND5, BEX5, BICD1, BICRAL, BIK, BLMH, BLOC1S6, BMP2K, BNIP3L, BRD9, BRWD1, BX936347.1, C11orf68, C12orf76, C15orf40, C18orf32, C22orf39, C2CD2L, C5AR1, C9orf72,
CALHM6, CAMK1D, CAMK2D, CAMLG, CAMSAP2, CAMTA1, CAPRIN1, CARHSP1, CASK, CASP1, CASP2, CASP4, CASP6, CASZ1, CBLL1, CBX4, CCDC28B, CCDC57, CCDC88A, CCND2, CCNG2, CCNH, CCNI, CCNL2, CCNY,
CCT8, CD244, CD276, CD2AP, CD300A, CD302, CD4, CD44, CD47, CD55, CD58, CD59, CD69, CD81, CD84, CD86, CD93, CD99, CD99P1, CDC42EP3, CDCA7, CDK16, CDKN1C, CDKN2C, CDR2,
CDS2, CEBPA, CENPB, CEP15, CEP170B, CEP57, CEP68, CEP78, CERS5, CES2, CES4A, CGAS, CGGBP1, CHD1L, CHD2, CHD3, CHD7, CHML, CHMP2B, CHPT1, CHRNA7, CIDEB, CITED4, CKLF, CKLF-CMTM1,
CLCC1, CLCN3, CLCN7, CLDND1, CLEC12A, CLEC4A, CLIP1, CLPTM1, CLTCL1, CLUH, CMBL, CMC4, CMTM6, CNIH4, CNOT9, CNTLN, COMMD10, COPS3, COQ2, CORO1C, COX15, COX20, COX6C, COX7A2L, CPEB2,
CPNE2, CPNE3, CPVL, CREBBP, CREBRF, CREG1, CRISPLD2, CRLF3, CRTAM, CRTAP, CSF2RA, CSF3R, CSGALNACT2, CSRP1, CTBP2, CTBS, CTC-338M12.3, CTCF, CTD-2336O2.1, CTD-2514K5.2, CTSB, CTSC, CTSO, CTSS, CTSW,
CUL1, CUX1, CXCL16, CXXC5, CYB5R2, CYBRD1, CYP1B1, CYTOR, DAPK1, DAPP1, DBP, DCHS1, DCTD, DDHD2, DDX50, DEF6, DELE1, DENND10, DENND11, DENND5A, DENND6B, DEPTOR, DERA, DFFA, DGAT1,
DGKD, DHCR24, DHPS, DHRS7, DHX40, DIS3L, DNAH1, DNAJC4, DNASE2, DNMBP, DOCK2, DOCK5, DPEP2, DPH1, DPY19L4, DSE, DUSP1, DUSP10, DUSP14, DUSP22, DUSP7, DVL2, DYM, DYNC1LI1, DYNC2H1,
DYRK4, EBP, ECHS1, ECPAS, EDEM1, EEF1A1, EEIG2, EFEMP2, EFNA4, EGLN2, EID2, EIF2A, EIF2D, EIF2S3, EIF3A, EIF3B, EIF3F, EIF3H, EIF3L, EIF4B, EIF5A2, ELMO1, ELMOD3, ELOB, EMB,
EME2, EMID1, EMILIN2, ENAH, ENTPD1, ENY2, EPB41L4A-AS1, EPC2, EPS15, EPS8L1, ERBIN, ERCC2, ERG, ERGIC1, ERICH1, ERLIN1, ERO1A, ESD, ETHE1, EVL, F11R, FAABTP, FAM131A, FAM20C, FAM3B,
FAM50A, FAM78A, FAM89B, FAR1, FAS, FASN, FAT1, FBXL20, FBXO11, FBXO21, FBXO34, FBXO4, FBXO45, FBXW5, FCN1, FCSK, FDX1, FKRP, FLNA, FLOT1, FOXJ2, FOXO3, FPR1, FRAT2, FSCN1,
FUCA1, FUS, FUT4, FXYD5, FYTTD1, GAB2, GABARAPL1, GADD45A, GALNT7, GAPDHS, GAS5, GASK1B, GATA2, GBE1, GBGT1, GCAT, GCNT1, GCNT2, GDPD3, GFI1, GGA2, GGT1, GGTLC1, GIMAP2, GIPC1,
GIT2, GKAP1, GLB1L2, GLIPR1, GLTP, GMDS, GMPR2, GNA13, GNA15, GNAQ, GNAS, GNG2, GNPTAB, GOLGA8G, GOLGA8IP, GPAT3, GPR146, GPR153, GPR25, GPR84, GPT2, GPX4, GRIN2D, GRK2, GS1-111G14.1,
GSTM3, GSTP1, GTF3C5, GUCY1A1, GYG2, H1-10, H1-2, H2AC11, H2AC19, H2AC25, H2BC21, H3-3B, HACD1, HACD2, HAUS4, HAVCR2, HCAR3, HDHD3, HEBP1, HERPUD1, HERPUD2, HGSNAT, HIGD2A, HINT1, HK2,
HLA-DMB, HMGB2, HMGB3P1, HNRNPH2, HOTAIRM1, HOXA10, HOXA11, HOXA11-AS, HOXB3, HOXB5, HOXB6, HPRT1, HSD11B1, HSH2D, HSPA13, HTATIP2, IAH1, ICAM2, ICAM3, IDS, IFI27L2, IFRD1, IFT122, IGBP1, IGLL1,
IGSF6, IGSF8, IKBIP, IKZF1, IKZF4, IL17RA, IL1R1, IL20RB, IL27RA, IL6ST, IMPA2, INF2, IP6K2, IPO13, IPO5, IQGAP2, IRAG2, IRAK1, IRF8, IRS2, IRX3, ISYNA1, ITFG2, ITGA6, ITGB3BP,
ITM2B, ITPR2, ITSN1, JADE1, JAK1, JAZF1, JDP2, JRK, KAT6B, KAT8, KB-431C1.4, KCNK5, KCNK6, KCNN4, KCTD1, KCTD20, KDELR1, KDM4A, KDM7A, KDSR, KHDRBS1, KIAA0040, KIAA0513, KIAA2013, KIF13A,
KIF21B, KIF3B, KIF9, KLF6, KLK1, KMT2A, KMT2D, KMT5A, KRT10-AS1, KTN1, LAMP5, LAMTOR5, LAPTM4A, LARP1, LATS2, LBR, LCP2, LDLRAD4, LGALS12, LGALS2, LIMK1, LIMS4, LINC00173, LITAF, LMBRD1,
LMO2, LONP2, LPGAT1, LPIN1, LPIN2, LPXN, LRBA, LRFN4, LRP10, LRP3, LRRC20, LRRC70, LRRK1, LSM1, LSP1, LXN, LY6G5C, LY75, LY96, LYNX1, LYSMD2, LYST, MALT1, MAN1A2, MAN2A2,
MAP1LC3A, MAP2K1, MAP2K6, MAP3K13, MAP3K3, MAP4K2, MAPK3, MAPKAPK5-AS1, MARCHF1, MARCHF6, MARCHF8, MAST4, MATCAP1, MATK, MAZ, MBD4, MBNL1, MBNL2, MBNL3, MBOAT1, MBP, MCOLN2, MCTP2, MED13L, MED19,
MEGF8, METAP2, METRN, METTL21A, MFHAS1, MGLL, MGRN1, MGST1, MICB, MID2, MIDN, MIEF1, MIIP, MIR3187, MIR503, MIR601, MIR671, MLEC, MLF1, MLLT10, MMP14, MOCOS, MPC2, MPP1, MPST,
MPZL1, MRAS, MRPS25, MRPS34, MS4A3, MSANTD3, MSI2, MSRB3, MSTO1, MTA1, MTCL2, MTHFS, MTMR1, MTRF1L, MTRR, MTX3, MUTYH, MXD1, MXD3, MYB, MYEF2, MYO1C, MYO5A, MYO7A, NAA10,
NAA20, NAA60, NAMPT, NAP1L1, NCK1, NCLN, NCOA1, NDFIP1, NDRG3, NDUFB9, NDUFC1, NECAP1, NEDD8-MDP1, NET1, NFE2, NFIL3, NFKB1, NFKBIA, NFKBIZ, NFU1, NGLY1, NIBAN1, NIN, NIPA1, NIPSNAP2,
NKAPP1, NLRP1, NLRP12, NME3, NOA1, NOP53, NOTCH1, NPM1, NR2F6, NRM, NSD1, NSMCE4A, NT5DC1, NUDT5, NUP153, NXPE3, OAZ3, OCIAD1, ODC1, ORC4, ORMDL1, OSBPL11, OSBPL3, OSBPL5, OSBPL8,
OSBPL9, OSER1, P2RX1, P2RX7, P2RY2, P2RY8, P4HA2, P4HB, PACC1, PADI4, PAIP1, PAIP2, PAOX, PARP16, PARP8, PARVG, PAXBP1, PCBP2, PCIF1, PCK2, PCM1, PDE4B, PDIA5, PDIK1L, PDK1,
PECAM1, PELI2, PERP, PEX6, PFKFB3, PGAM4, PGM1, PGP, PHACTR1, PHF10, PHF3, PHLDA3, PICALM, PIGP, PIH1D1, PIK3CD, PIK3R3, PIK3R6, PIP4P1, PIWIL4, PKIG, PKP4, PLA2G15, PLAUR, PLCB1,
PLEKHA2, PLIN3, PLP2, PLPP5, PLPP7, PLS1, PLXDC2, PLXNA1, PLXNB1, PLXNC1, PMF1, PMPCB, PNKD, PNPLA3, PNPLA8, PNRC1, POLB, POLG, POLR3H, POM121, PPIL3, PPM1A, PPM1E, PPM1G, PPP1R3E,
PPP1R9B, PPP3CC, PPP4R1, PPP4R3A, PPP6R1, PRCP, PRDX6, PRELID1, PREX1, PRKAR2A, PRLR, PRNP, PROM1, PRORP, PRPSAP1, PRPSAP2, PSIP1, PSMA1, PTGR3, PTK6, PTMA, PTP4A1, PTP4A2, PTPN6, PTPRF,
PTRH1, PTRHD1, PURB, PVR, PXN, QSOX1, QTGAL, R3HDM4, RAB11FIP5, RAB33A, RAB37, RAB42P1, RAB8A, RABL6, RAD23B, RAD50, RASGRP2, RAVER1, RB1, RBBP8, RBM15, RBMX, REPS2, RET, RFFL,
RGS3, RHOB, RHOBTB3, RHOT2, RIMKLB, RIN3, RIPK2, RIT1, RMDN2, RMND1, RNF125, RNF130, RNF144B, ROGDI, RORB, RP1-170O19.21, RP1-170O19.6, RP1-40G4P.1, RP11-108M9.4, RP11-111M22.3, RP11-173E2.1, RP11-209A2.1, RP11-267J23.4, RP11-357H14.7, RP11-379J5.2,
RP11-393B14.1, RP11-395P17.3, RP11-408E5.7, RP11-458D21.5, RP11-622K12.1, RP11-705C15.2, RP11-705C15.3, RP11-744N12.2, RP11-770G2.3, RP11-785H5.1, RP11-796I2.2, RP11-85F14.5, RP4-695O20__B.10, RP4-758J18.6, RP5-1068H6.3, RPL10L, RPL13, RPL14, RPL15, RPL19, RPL22, RPL28, RPL3, RPL31, RPL34,
RPL37, RPL38, RPL5, RPLP1, RPP21, RPRD2, RPS14, RPS15, RPS15A, RPS24, RPS28, RRBP1, RSAD1, RUFY3, RYBP, RYK, S100Z, SACK1H, SAMD1, SAMHD1, SAMSN1, SARAF, SARNP, SATB1, SBF2,
SBNO1, SCAPER, SCCPDH, SCD, SCD5, SCGB3A1, SCPEP1, SCRN2, SDCBP, SDE2, SDHAP1, SEC14L1, SEC23B, SELENOP, SELL, SEPHS1, SEPTIN6, SERINC5, SERP1, SERPINB1, SERPINB9, SERPINI2, SETD1B, SF3A1, SFR1,
SGMS1, SIK1, SIRPA, SIRT3, SIRT7, SKA2, SKAP2, SLC12A6, SLC20A1, SLC25A29, SLC25A35, SLC25A36, SLC2A3, SLC2A8, SLC2A9, SLC35D2, SLC35F2, SLC35G6, SLC38A12, SLC39A6, SLC3A2, SLC40A1, SLC44A1, SLC4A11, SLC66A1,
SLC75A1, SLC7A7, SLC9D1, SLFN11, SLITRK4, SLK, SMAP1, SMARCA4, SMARCAL1, SMC4, SMIM24, SMS, SMTN, SMYD2, SNCA, SNHG7, SNORA20, SNORA31, SNORA70, SNORD38A, SNURF, SNX10, SNX15, SOAT1, SOD2,
SORL1, SOS2, SOWAHC, SOX13, SPAG7, SPEF2, SPIN4, SPINK2, SPIRE1, SPMIP4, SPNS2, SPTBN1, SQLE, SRBD1, SRD5A1, SREBF2, SRGAP2, SRGN, SRI, SRRT, SRSF9, SSH1, SSU72, ST3GAL2, STAC,
STAG1, STAG2, STAG3L3, STAM, STAT3, STAT5B, STK10, STK11, STK17B, STK24, STK36, STOM, STX10, STX1A, STX3, STX5, STX7, SUMO3, SUN2, SUPT6H, SUSD3, SVIP, SWAP70, SYF2, SYNCRIP,
SYNGR1, SYPL1, SYTL1, TADA1, TAF3, TAF7, TANGO6, TAOK3, TASL, TATDN1, TBC1D10C, TBC1D5, TBC1D7, TBCA, TCAF1, TCEA1, TDG, TENT5C, TFDP1, TFDP2, TFPI, TGIF1, TGOLN2, THAP12, THSD7A,
TIFA, TIMP2, TLE3, TLK1, TLR1, TLR6, TLR8, TM7SF2, TM7SF3, TM9SF3, TMC4, TMC6, TMC8, TMEM105, TMEM143, TMEM14C, TMEM170B, TMEM179B, TMEM220, TMEM259, TMEM268, TMEM53, TMEM80, TMOD1, TMOD3,
TMSB15A, TMX4, TNFRSF11A, TNFRSF1B, TNFSF4, TNFSF8, TNK2, TNRC18, TNS3, TOMM6, TP53, TPGS1, TPK1, TPT1, TRAF3IP2, TRAM1, TRAPPC14, TRGC2, TRHDE, TRIM11, TRIM25, TRIM34, TRIM8, TRIO, TRIR,
TRMU, TRPM2, TSC22D1, TSC22D2, TSC22D4, TSPAN33, TSTD1, TTC28-AS1, TTC32, TTC7A, TTL, TTLL3, TTYH2, TUSC1, TUT4, TXLNA, TYMS, TZMP1, UBAC1, UBE4B, UBL4A, UBL7, UBN1, UBQLN2, UBR4,
UCK1, UIMC1, UNC13B, UNC93B2, USP11, USP28, USP32, USP34, USP4, UXT, VAMP4, VARS1, VAT1, VAV3, VDAC1, VEGFB, VMP1, VNN2, VPS35L, VPS36, VPS37B, VRK2, WBP11, WDFY3, WDR55,
WDR59, WDSUB1, WNK1, WT1, XPA, YPEL3, YWHAB, ZBED3, ZBTB21, ZBTB25, ZBTB26, ZBTB33, ZBTB47, ZBTB7B, ZBTB8A, ZC3H10, ZC3H7B, ZC3HAV1, ZCCHC2, ZCCHC3, ZDHHC2, ZEB2, ZFAS1, ZFHX3, ZFP36L2,
ZFYVE21, ZMIZ2, ZNF22, ZNF264, ZNF277, ZNF362, ZNF496, ZNF500, ZNF521, ZNF532, ZNF580, ZNF609, ZNF639, ZNRF1

Signature: Leukemia_Murati09_1686genes
SuppTable 2 Expression signature (1 686 discriminator genes) between the MYST3-linked subgroup and the M4/M5 AMLs subgroup
